Organism: Homo sapiens
Source: KEA3, mentha library
Content: binding partners from mentha

Interacting proteins (41):
A4GALT, A4GNT, APP, BAG6, BMP7, CD247, CDC7, CDK1, CDK14, CDK16, CDK20, CENPL, CKS1B, CPSF1, DEPDC1, FAM217B, FCGR3B, HSP90AA1, HSP90AB1, IFT172, IFT38, IFT88, IL1R1, KATNIP, LSM14B,
MAK, MAPK1, MCM7, MNAT1, MSI2, NR0B2, NUP188, PPP2CB, PSMC6, PSMD1, RPTOR, SLC35A1, SMAD1, SMYD2, TP53, VCP

Kinase: ICK (ciliogenesis associated kinase 1)
